# neuron projection arborization

Organism: Sus scrofa
Source: Gene Ontology annotations
Aspect: biological process
Evidence codes: IEA electronic annotation; ISS sequence or structural similarity

The process in which the anatomical structures of a neuron projection are generated and organized into branches. A neuron projection is any process extending from a neural cell, such as axons or dendrites.

Genes annotated directly (1):
- LRP2 (LDL receptor related protein 2): involved in, IEA; ISS

Further genes annotated to more specific terms (6):
- CHRNA7 (cholinergic receptor nicotinic alpha 7 subunit)
- NRP1 (neuropilin 1)
- PTN (pleiotrophin)
- SSNA1 (SS nuclear autoantigen 1)
- TAOK2 (TAO kinase 2)
- ZNF365 (zinc finger protein 365)

Identifier: GO:0140058
Synonyms: neurite arborization; neurite branching; neuron projection branching
Parent terms: is a neuron projection morphogenesis
Child terms with annotated genes: dendrite arborization (5); axon arborization (1)
